Gene set: EGLN3-AS1
Species: Homo sapiens
Database: Enrichr library lncHUB lncRNA Co-Expression
Set type: genes whose expression correlates most with the named gene across public RNA-seq samples
Resource: https://amp.pharm.mssm.edu/lnchub/

Genes (100):
- ANKRD33 (ankyrin repeat domain 33)
- NDRG1 (N-myc downstream regulated 1)
- B3GNT3 (UDP-GlcNAc:betaGal beta-1,3-N-acetylglucosaminyltransferase 3)
- PIGZ (phosphatidylinositol glycan anchor biosynthesis class Z (Gwada blood group))
- FUT3 (fucosyltransferase 3 (Lewis blood group))
- LINC03040 (long independently transcribed non-coding RNA 3040)
- PEX13 (peroxisomal biogenesis factor 13)
- P4HA1 (prolyl 4-hydroxylase subunit alpha 1)
- CEACAM1 (CEA cell adhesion molecule 1)
- PLA2G2F (phospholipase A2 group IIF)
- EGLN3 (egl-9 family hypoxia inducible factor 3)
- ETFA (electron transfer flavoprotein subunit alpha)
- CYP2J2 (cytochrome P450 family 2 subfamily J member 2)
- TINAGL1 (tubulointerstitial nephritis antigen like 1)
- TCAF2C (TRPM8 channel associated factor 2C)
- INSIG2 (insulin induced gene 2)
- PGK1 (phosphoglycerate kinase 1)
- UNC13C (unc-13 homolog C)
- GIPC2 (GIPC PDZ domain containing family member 2)
- VIL1 (villin 1)
- RNF128 (ring finger protein 128)
- FUT5 (fucosyltransferase 5)
- SLC16A3 (solute carrier family 16 member 3)
- SLC6A8 (solute carrier family 6 member 8)
- PPARG (peroxisome proliferator activated receptor gamma)
- USH1C (USH1 protein network component harmonin)
- TMCC1 (transmembrane and coiled-coil domain family 1)
- FFAR4 (free fatty acid receptor 4)
- NDFIP2 (Nedd4 family interacting protein 2)
- ERO1A (endoplasmic reticulum oxidoreductase 1 alpha)
- FRRS1 (ferric chelate reductase 1)
- PCSK9 (proprotein convertase subtilisin/kexin type 9)
- GALK2 (galactokinase 2)
- HILPDA (hypoxia inducible lipid droplet associated)
- HNRNPCL4 (heterogeneous nuclear ribonucleoprotein C like 4)
- CLRN3 (clarin 3)
- SLC2A1 (solute carrier family 2 member 1)
- HNRNPCL3 (heterogeneous nuclear ribonucleoprotein C like 3)
- PDK1 (pyruvate dehydrogenase kinase 1)
- GRHL1 (grainyhead like transcription factor 1)
- SOWAHB (sosondowah ankyrin repeat domain family member B)
- TCAF2 (TRPM8 channel associated factor 2)
- GAREM1 (GRB2 associated regulator of MAPK1 subtype 1)
- TNFRSF21 (TNF receptor superfamily member 21)
- SPAG4 (sperm associated antigen 4)
- HFE (homeostatic iron regulator)
- FABP1 (fatty acid binding protein 1)
- VDAC1 (voltage dependent anion channel 1)
- ZNF395 (zinc finger protein 395)
- TMEM45B (transmembrane protein 45B)
- TMC7 (transmembrane channel like 7)
- ACSL5 (acyl-CoA synthetase long chain family member 5)
- KRT20 (keratin 20)
- PPP1R3C (protein phosphatase 1 regulatory subunit 3C)
- HK2 (hexokinase 2)
- PPP1R14D (protein phosphatase 1 regulatory inhibitor subunit 14D)
- GCNT4 (glucosaminyl (N-acetyl) transferase 4)
- GPA33 (glycoprotein A33)
- TRIM15 (tripartite motif containing 15)
- RNF149 (ring finger protein 149)
- IER5 (immediate early response 5)
- SLC1A6 (solute carrier family 1 member 6)
- DNM2 (dynamin 2)
- MID1 (midline 1)
- TBC1D8B (TBC1 domain family member 8B)
- SLC67A2 (solute carrier family 67 member 2)
- LGALS4 (galectin 4)
- NECTIN4 (nectin cell adhesion molecule 4)
- CA9 (carbonic anhydrase 9)
- PLIN2 (perilipin 2)
- STYXL2 (serine/threonine/tyrosine interacting like 2)
- BMP3 (bone morphogenetic protein 3)
- FAM13A (family with sequence similarity 13 member A)
- FAM3D (FAM3 metabolism regulating signaling molecule D)
- LRATD1 (LRAT domain containing 1)
- ADGRG6 (adhesion G protein-coupled receptor G6)
- CDHR5 (cadherin related family member 5)
- PRELID2 (PRELI domain containing 2)
- NIPAL1 (NIPA like domain containing 1)
- RNF186 (ring finger protein 186)
- ADAM10 (ADAM metallopeptidase domain 10)
- TMPRSS4 (transmembrane serine protease 4)
- PTK6 (protein tyrosine kinase 6)
- ANKS4B (ankyrin repeat and sterile alpha motif domain containing 4B)
- IRAK2 (interleukin 1 receptor associated kinase 2)
- ACER2 (alkaline ceramidase 2)
- SLC44A3 (solute carrier family 44 member 3)
- PGAM4 (phosphoglycerate mutase family member 4)
- FBXO16 (F-box protein 16)
- HEPH (hephaestin)
- ETS2 (ETS proto-oncogene 2, transcription factor)
- ZNF888 (zinc finger protein 888)
- CEMIP2 (cell migration inducing hyaluronidase 2)
- HSPA6 (heat shock protein family A (Hsp70) member 6)
- PRAMEF10 (PRAME family member 10)
- POF1B (POF1B actin binding protein)
- UPK1B (uroplakin 1B)
- CES3 (carboxylesterase 3)
- CEACAM5 (CEA cell adhesion molecule 5)
- FCRLB (Fc receptor like B)
